# NONHSAG000116

Organism: Homo sapiens
Source: miEAA, NPInter mature

microRNAs (3):
- hsa-miR-18a-3p
- hsa-miR-18b-5p
- hsa-miR-4735-5p
